microRNA set: TRAPPC13
Species: Homo sapiens
Database: miEAA, NPInter mature

microRNAs (3):
- hsa-miR-186-3p
- hsa-miR-4644
- hsa-miR-488-3p
